GO term: glycine biosynthetic process
Species: Sus scrofa
Database: Gene Ontology annotations
Description: The chemical reactions and pathways resulting in the formation of glycine, aminoethanoic acid.
Identifier: GO:0006545
Synonyms: glycine anabolism; glycine biosynthesis; glycine formation; glycine synthesis
Parent terms: is a glycine metabolic process; is a serine family amino acid biosynthetic process; is a proteinogenic amino acid biosynthetic process
Aspect: biological process
Evidence codes: IBA biological aspect of ancestor; IEA electronic annotation

Genes annotated directly (5):
- AGXT (alanine--glyoxylate aminotransferase): involved in, IBA; IEA
- AGXT2 (alanine--glyoxylate aminotransferase 2): involved in, IEA
- SHMT1 (serine hydroxymethyltransferase 1): involved in, IEA; IBA
- SHMT2 (serine hydroxymethyltransferase 2): involved in, IEA; IBA
- THA1 (threonine aldolase 1): involved in, IBA
